Mast cell, Fetal thymus
Homo sapiens, CellMarker 2.0

Cell Ontology: CL:0000097
Papers: Single-Cell RNA Sequencing Resolves Spatiotemporal Development of Pre-thymic Lymphoid Progenitors and Thymus Organogenesis in Human Embryos. Immunity 2019 (PMID 31604687)
Tissue: Fetal thymus
Condition: normal

Marker genes (3):
- HDC (histidine decarboxylase): experiment (PMID 31604687)
- TPSAB1 (tryptase alpha/beta 1): experiment (PMID 31604687)
- CPA3 (carboxypeptidase A3): experiment (PMID 31604687)
